TBPS
Homo sapiens, Harmonizome dataset Guide to Pharmacology Chemical Ligands of Receptors

Link: http://www.guidetopharmacology.org/GRAC/LigandDisplayForward?ligandId=4320
Set type: ligand (chemical)
Association: receptor-ligand (chemical) associations by expert curation
Measurement: association by literature curation

Genes (19):
GABRE, GABRQ, GABRG1, GABRA4, GABRG2, GABRB1, GABRA5, GABRR3, GABRB2, GABRA1, GABRD, GABRA6, GABRA2, GABRR2, GABRB3, GABRA3, GABRR1, GABRP, GABRG3
